Organism: Mus musculus
Source: Enrichr library MGI Mammalian Phenotype 2017
Set type: genes associated with a phenotype

Genes (16):
Chd7 Gbx2 Efnb2 Cfl1 Tbx1 Pax3 Aldh1a2 Hif1a Ripply3 Sema3c Erbb3 Chrd Capns1 Folr1 Erbb2 Fgfr1

Gene set: MP:0002950 abnormal neural crest cell migration
